GOBP_PYRIMIDINE_CONTAINING_COMPOUND_CATABOLIC_PROCESS
Homo sapiens, MSigDB 2026.2.Hs, GO biological process

pyrimidine-containing compound catabolic process

Exact source: GO:0072529

Members (26):
ALDH6A1 CDA DCTPP1 DPYD DPYS DUT ENTPD4 ENTPD5 ENTPD6 ENTPD7 LINC03106 MBD4 NEIL1 NEIL2 NT5C NT5C3A NT5M NTHL1 OGG1 SMUG1 TDG TYMP UNG UPB1 UPP1
UPP2
